Organism: Macaca mulatta
Source: Gene Ontology annotations
Aspect: cellular component
Further genes annotated only to more specific terms: 700
Evidence codes: IBA biological aspect of ancestor; IEA electronic annotation

Genes annotated directly (2):
- SLC25A20 (solute carrier family 25 member 20): is active in, IBA
- BIK (BCL2 interacting killer): is active in, IBA

Genes annotated directly: located in, IEA (10):
- BNIP3 (BCL2 interacting protein 3)
- BNIP3L (BCL2 interacting protein 3 like)
- COX5B (cytochrome c oxidase subunit 5B)
- FKBP8 (FKBP prolyl isomerase 8)
- H9H2V1
- HSD17B8 (hydroxysteroid 17-beta dehydrogenase 8)
- LOC707227
- SDHD (succinate dehydrogenase complex subunit D)
- TOMM20
- UCP1 (uncoupling protein 1)

GO term: mitochondrial envelope
The double lipid bilayer enclosing the mitochondrion and separating its contents from the cell cytoplasm; includes the intermembrane space.
Identifier: GO:0005740
Parent terms: is a organelle envelope; part of mitochondrion
Child terms with annotated genes: mitochondrial permeability transition pore complex (7); mitochondrial intermembrane space (82); mitochondrial membrane (670)
